Set: PRDM7 human tf ARCHS4 coexpression
Species: Homo sapiens
Database: Enrichr library ARCHS4 TFs Coexp
Set type: genes whose expression correlates most with the named gene across public RNA-seq samples
Resource: http://amp.pharm.mssm.edu/archs4

Genes (299):
SRD5A1, LDHAL6CP, TOGARAM2, TCTN1, HTN1, GSTM2, LECT2, RP11-749H20.3, TIGD1, ZNF471, EFCAB3, KIAA2012, FAM241A, ASB4, TTC7B, POTEC, CCDC148, RP11-308D16.2, SLC27A5, ANKRD36BP2, AL023806.1, RP11-402K9.1, RP11-574M7.1, CCDC171, TMSB10P1,
SZT2, CRYBB2P1, WDPCP, PGBD2, RP11-484L7.2, SUCLG2P4, HSD17B2, RP11-646I6.3, ROCK1P1, KIF6, FOXD4L5, C2orf81, GSG1, SLFN12L, INO80C, GNRHR2, LCLAT1, RP11-526A4.1, PEAK1, RP11-455G16.1, MORC4, MCF2L2, C8orf34, RP11-47I22.4, CMSS1,
XAF1, GTF2IP7, ANKRD20A19P, HLA-L, GLB1L3, FOXL2NB, ODF2L, MIPOL1, TCAF2, WFDC1, RP11-307A17.2, WHAMMP2, RP11-44F14.1, PATE4, ACOT11, RP1-76C18.1, SULT1B1, CFL1P1, SLC9A4, OLA1P3, MYLK3, MRPS5, REDIC1, ZNF667, ADAM32,
KCNB1, CA5A, LHFPL5, CYSLTR1, C2orf92, APOL4, MPP4, KLF8, LINC02898, ZBTB8B, ANKRD20A3P, KCNJ5, GALR1, DNM1P46, HELB, NXNL2, TPTEP1, OPRM1, TMEM182, SPATA17, CFAP97D1, ZNF37A, ZNF670-ZNF695, LRRC74B, HTRA4,
TPTE2P2, RP11-453N18.1, SHC4, UNC80, RP11-386I23.1, FSIP2, EFCAB5, SCART1, NOPCHAP1, ZC3H11D, RP11-74M13.4, F2RL3, EFCAB12, PCBD2, RP11-111M22.2, WTIP, STARD9, SHISA9, ZNF37BP, C4orf36, MAS1, ADAMTSL3, ATXN3, ANKLE1, BLOC1S6,
INTU, ZNF562, BMS1P17, CFAP92, RP5-1000K24.2, TMEM212, TTC34, FCRL5, MTRFR, RASEF, PCSK5, CECR7, CSTPP1, AOPEP, CTD-2311M21.2, HYKK, RP11-169L17.3, PRDM5, C12orf76, KCNV1, CA5B, STARD8, CTD-2554C21.2, CCDC169, AMN1,
TRAPPC3L, B4GALNT2, CLN5, DPY19L2P2, AC156455.2, SPTLC3, RP11-10O17.1, SPATA6L, CCDC90B, RPL12P29, AP002962.1, DRC8, ARHGAP28, TMC2, FAM228B, WHAMMP3, ZDHHC15, EFHC1, REXO1L1P, MYORG, SSTR2, PKD1L2, SULT1C5P, MOGAT3, ZSCAN30,
TPH2, ZNF780A, RPS12P27, MGAT4C, ABCA9, ZNF382, RP13-726E6.2, PARP15, C12orf60, ANKEF1, OR11A1, ASB3, ATP5F1AP10, RP11-124L9.2, SLC22A25, RP11-536C10.3, CCDC125, INSL6, GPR137C, PGBD4, CYP46A1, CEP43, EPPIN, IGFL4, CTD-2521M24.4,
AC024560.3, FAM47E, DELEC1, TRIM4, ARL17A, RP11-9J18.1, GH1, RP5-1063M23.3, STK33, GSTO2, NUDT9, NPAP1, XRCC2, RP11-153M7.3, NPFFR1, KCNE4, KLRD1, PUS7L, ZNF333, TEX35, NEDD4, KIR3DX1, CCDC144A, CHRM5, ATP9B,
AC008072.1, KIAA1328, DMAC2L, GLIPR1L2, ZNF519, CCDC144BP, DNM1P51, ASPA, CCDC30, ZNF26, ASTN2, FBXO24, ACSF3, TEX9, SLC14A2, SUMF1, TYW5, HNRNPA1P54, SETMAR, RP1-274L7.4, FRK, EPB41L4A, RPS4XP5, GOLGA2P11, ZNF445,
IQCF3, GYG2P1, ZNF480, POU5F2, CYP3A5, ZNF470, CYB5R5, PPIAL4G, ALPK1, LCN15, DDHD1, RDH16, ERVW-1, ALG11, RPAP2, RGSL1, TMC3, CYB5R4, FAM111B, GADL1, EFCAB6, PPP5D1P, HTN3, CCDC122, STK3,
KYNU, CHST12, LINC00680, PCDHA4, RP1L1, AL365202.1, C4BPB, UTS2B, CDKL5, CAPS2, RP11-551L14.4, ORC4, ZNF280D, CTC-281F24.3, CFAP69, DYNAP, HCAR1, AP4S1, FAM221A, GOLGA2P5, FGF13, RP11-221H10.2, AKR1B15, ATP10B
